Impaired temperature sensation
Homo sapiens, Human Phenotype Ontology gene annotations

A reduced ability to discriminate between different temperatures.

Identifier: HP:0010829
Synonyms: Abnormality of temperature sensation; Impaired thermal sensitivity; Loss of temperature sensation
Parent terms: is a Hypoesthesia

Genes with this phenotype in their diseases (35):
- SIM1 (SIM bHLH transcription factor 1): SIM1-related Prader-Willi-like syndrome (ORPHA:398079, occasional)
- LMX1B (LIM homeobox transcription factor 1 beta): Nail-patella syndrome (ORPHA:2614, occasional)
- NDN (necdin, MAGE family member): Prader-Willi syndrome due to paternal deletion of 15q11q13 type 2 (ORPHA:177904, occasional); Prader-Willi syndrome due to paternal deletion of 15q11q13 type 1 (ORPHA:177901, occasional); Prader-Willi syndrome due to maternal uniparental disomy of chromosome 15 (ORPHA:98754, occasional)
- KRT9 (keratin 9): Epidermolytic palmoplantar keratoderma (ORPHA:2199, occasional)
- MFN2 (mitofusin 2): Autosomal dominant Charcot-Marie-Tooth disease type 2A2 (ORPHA:99947, frequent)
- ATP1A2 (ATPase Na+/K+ transporting subunit alpha 2): Familial or sporadic hemiplegic migraine (ORPHA:569, occasional)
- ATL1 (atlastin GTPase 1): Hereditary sensory and autonomic neuropathy type 1 (ORPHA:36386, frequent)
- ABCA1 (ATP binding cassette subfamily A member 1): Tangier disease (OMIM:205400); Tangier disease (ORPHA:31150, occasional)
- PRRT2 (proline rich transmembrane protein 2): Familial or sporadic hemiplegic migraine (ORPHA:569, occasional)
- TGM1 (transglutaminase 1): Bathing suit ichthyosis (ORPHA:100976, frequent)
- ATL3 (atlastin GTPase 3): Hereditary sensory and autonomic neuropathy type 1 (ORPHA:36386, frequent)
- PMP22 (peripheral myelin protein 22): Charcot-Marie-Tooth disease type 1E (ORPHA:90658, frequent); Roussy-Lévy syndrome (ORPHA:3115, frequent)
- SPTLC2 (serine palmitoyltransferase long chain base subunit 2): Hereditary sensory and autonomic neuropathy type 1 (ORPHA:36386, frequent)
- KRT16 (keratin 16): Epidermolytic palmoplantar keratoderma (ORPHA:2199, occasional)
- NTRK1 (neurotrophic receptor tyrosine kinase 1): Hereditary sensory and autonomic neuropathy type 5 (ORPHA:64752, frequent); Hereditary sensory and autonomic neuropathy type 4 (ORPHA:642, very frequent)
- OCA2 (OCA2 melanosomal transmembrane protein): Prader-Willi syndrome due to paternal deletion of 15q11q13 type 2 (ORPHA:177904, occasional); Prader-Willi syndrome due to paternal deletion of 15q11q13 type 1 (ORPHA:177901, occasional); Prader-Willi syndrome due to maternal uniparental disomy of chromosome 15 (ORPHA:98754, occasional)
- KRT1 (keratin 1): Epidermolytic palmoplantar keratoderma (ORPHA:2199, occasional)
- SCN1A (sodium voltage-gated channel alpha subunit 1): Familial or sporadic hemiplegic migraine (ORPHA:569, occasional)
- RNF170 (ring finger protein 170): spastic paraplegia 85, autosomal recessive (OMIM:619686, 1/9)
- SNRPN (small nuclear ribonucleoprotein polypeptide N): Prader-Willi syndrome due to paternal deletion of 15q11q13 type 2 (ORPHA:177904, occasional); Prader-Willi syndrome due to paternal deletion of 15q11q13 type 1 (ORPHA:177901, occasional); Prader-Willi syndrome due to maternal uniparental disomy of chromosome 15 (ORPHA:98754, occasional)
- COX18 (cytochrome c oxidase assembly factor COX18): Charcot-Marie-tooth disease axonal type 2MM (OMIM:621488, 6/6)
- NGF (nerve growth factor): Hereditary sensory and autonomic neuropathy type 5 (ORPHA:64752, frequent); hereditary sensory and autonomic neuropathy type 5 (OMIM:608654, 1/3)
- CACNA1A (calcium voltage-gated channel subunit alpha1 A): Familial or sporadic hemiplegic migraine (ORPHA:569, occasional)
- JAG1 (jagged canonical Notch ligand 1): Charcot-Marie-Tooth disease, axonal, Type 2HH (OMIM:619574, 4/8)
- MAGEL2 (MAGE family member L2): Prader-Willi syndrome due to paternal deletion of 15q11q13 type 2 (ORPHA:177904, occasional); Prader-Willi syndrome due to paternal deletion of 15q11q13 type 1 (ORPHA:177901, occasional); Schaaf-Yang syndrome (ORPHA:398069, occasional); 1 more
- HPGD (15-hydroxyprostaglandin dehydrogenase): Pachydermoperiostosis (ORPHA:2796, occasional)
- MPZ (myelin protein zero): Roussy-Lévy syndrome (ORPHA:3115, frequent)
- AEBP1 (AE binding protein 1): Classical-like Ehlers-Danlos syndrome type 2 (ORPHA:536532, occasional)
- HEXB (hexosaminidase subunit beta): Sandhoff disease (OMIM:268800)
- ARHGAP19 (Rho GTPase activating protein 19): Charcot-Marie-Tooth disease type 2KK (OMIM:621466, 1/1)
- ZFHX2 (zinc finger homeobox 2): indifference to pain, congenital, autosomal dominant (OMIM:147430, 6/6)
- HSPB1 (heat shock protein family B (small) member 1): Autosomal dominant Charcot-Marie-Tooth disease type 2F (ORPHA:99940, very frequent)
- SLCO2A1 (solute carrier organic anion transporter family member 2A1): Pachydermoperiostosis (ORPHA:2796, occasional)
- SPTLC1 (serine palmitoyltransferase long chain base subunit 1): Hereditary sensory and autonomic neuropathy type 1 (ORPHA:36386, frequent)
- PRDM12 (PR/SET domain 12): congenital insensitivity to pain-hypohidrosis syndrome (OMIM:616488, 21/21)

Genes in whose patients this phenotype was looked for and not seen (1):
- SCN9A (sodium voltage-gated channel alpha subunit 9): channelopathy-associated congenital insensitivity to pain, autosomal recessive (OMIM:243000, 0/9)
